Gene list: vagina development
Species: Homo sapiens
Database: Harmonizome dataset GO Biological Process Annotations 2015
Description: The reproductive developmental process whose specific outcome is the progression of the vagina over time, from its formation to the mature structure. (Gene Ontology, GO_0060068)
Link: http://amigo.geneontology.org/amigo/term/GO:0060068
Set type: biological process

Genes (11):
- AXL (AXL receptor tyrosine kinase)
- BAK1 (BCL2 antagonist/killer 1)
- BAX (BCL2 associated X, apoptosis regulator)
- ESR1 (estrogen receptor 1)
- ESR2 (estrogen receptor 2)
- LHX1 (LIM homeobox 1)
- MERTK (MER proto-oncogene, tyrosine kinase)
- NCOA3 (nuclear receptor coactivator 3)
- RBP4 (retinol binding protein 4)
- TYRO3 (TYRO3 protein tyrosine kinase)
- WNT5A (Wnt family member 5A)
